Vanilla planifolia: curated Gene Ontology annotations
Source: UniProt-GOA
Evidence codes: IDA direct assay; ISS sequence or structural similarity

ferulate metabolic process (biological process, GO:0033494)
- VAN (Vanillin synthase, chloroplastic): involved in, IDA PMID:29186560; involved in, IDA PMID:24941968

phenylpropanoid biosynthetic process (biological process, GO:0009699)
- VAN: involved in, IDA PMID:24941968

vanillin biosynthetic process (biological process, GO:0042189)
- VAN: involved in, IDA PMID:24941968; involved in, IDA PMID:29186560
- 4HBS (4-hydroxybenzaldehyde synthase, chloroplastic): involved in, ISS

4-coumarate-CoA ligase activity (molecular function, GO:0016207)
- 4CL (4-coumarate--CoA ligase): enables, ISS

hydro-lyase activity (molecular function, GO:0016836)
- VAN: enables, IDA PMID:24941968; enables, IDA PMID:29186560

identical protein binding (molecular function, GO:0042802)
- VAN: enables, IDA PMID:29186560
- 4HBS: enables, ISS

protein homodimerization activity (molecular function, GO:0042803)
- VAN: enables, IDA PMID:29186560
- 4HBS: enables, ISS

chloroplast (cellular component, GO:0009507)
- VAN: located in, IDA PMID:29186560
- 4HBS: located in, ISS

phenyloplast (cellular component, GO:0062116)
- VAN: located in, IDA PMID:29186560
